Organism: Homo sapiens
Source: GTRD 20.06
Method: at least one ChIP-seq meta-cluster of the factor in the promoter, -1000 to +100 bp from the transcription start site

Bound genes (1021):
AAAS, AAGAB, ABCC10, AC004233.1, AC004233.2, AC006504.7, AC007881.3, AC008572.1, AC009097.4, AC009126.1, AC009133.4, AC009309.1, AC010761.2, AC011445.2, AC011481.1, AC016773.1, AC020910.5, AC022146.2, AC027644.3, AC034102.3, AC068724.1, AC087239.1, AC091133.3, AC091271.1, AC103724.3,
AC106028.2, AC112220.2, AC113398.2, AC115618.1, AC134772.1, AC138466.1, AC145285.3, AC242426.2, AC242426.3, ACAA2, ACADSB, ACO2, ACOX1, ACTG1, ADAM15, ADAP2, ADAT2, ADD2, ADD3, ADGRE5, AFF4, AFF4-DT, AGA, AGBL5, AGBL5-AS1,
AGGF1, AHCYL2, AJUBA, AK6, AL031432.3, AL031665.2, AL118558.3, AL158151.3, AL161937.1, AL162171.1, AL359258.2, AL513211.1, ALDOA, AMN1, AMN1-AS1, ANKRD12, ANKRD16, ANKRD28, ANKRD40, ANO8, ANP32B, AP000769.2, AP001178.1, AP001267.2, AP003174.1,
AP1G2, AP3M2, AP4M1, APOM, APOOL, ARHGAP28, ARHGAP45, ARL6IP1, ARPP19, ASAP3, ASH2L, ASXL1, ATAD2, ATAD3A, ATF5, ATG13, ATP5MF, ATP5MF-PTCD1, ATP5PD, ATP6V1G2, ATP6V1G2-DDX39B, ATXN2L, AVPI1, B4GALT5, BAG6,
BANF1, BBS1, BBX, BCAT2, BECN1, BEND6, BHLHE40, BIRC5, BLOC1S1, BMS1P4, BMS1P4-AGAP5, BNIP2, BORCS5, BPTF, BRD2, BRF2, BRMS1L, BRPF1, BRWD1, BUD31, C12orf75, C12orf76, C17orf75, C19orf38, C1orf159,
C1QL4, C6orf141, C6orf52, CA5BP1, CACNB1, CACTIN, CALM2, CAP1, CAPNS1, CARS2, CASC3, CASC9, CAST, CASZ1, CATSPERG, CAV1, CBR3-AS1, CBX2, CBX4, CCDC77, CCDC88A, CCDC97, CCNDBP1, CCNE1, CCNI,
CCNL1, CCNT1, CCNT2, CCT8, CD2AP, CD2BP2, CD9, CDC42, CDC42EP4, CDC42SE1, CDCA2, CDHR2, CDIP1, CDIPT, CDIPTOSP, CDK4, CEBPA, CEBPG, CECR2, CELSR1, CENPO, CENPQ, CEP112, CEP120, CEROX1,
CERT1, CFAP298, CFAP298-TCP10L, CFL1, CHCT1, CHEK1, CHFR, CHMP1A, CHMP3, CHRNB1, CIC, CIMAP3, CLIC4, CLPTM1, CLTC, CNIH3, CNOT4, CNPPD1, COASY, COL1A1, COLGALT1, COMTD1, COPS5, COPS7A, COPS7B,
COQ8B, COX16, CPAP, CPEB4, CPOX, CPPED1, CPSF3, CPT1C, CRBN, CREBL2, CSNK1D, CSPP1, CSTPP1, CTNNA1, CTNNA1-AS1, CTNNB1, CTSA, CUL4A, CYP1A1, DAB2IP, DCLK1, DCP1A, DCTN6, DCTN6-DT, DDX1,
DDX3X, DDX46, DDX54, DENND3, DENND3-AS1, DENR, DHDDS, DISC1, DLK2, DMAP1, DNAH2, DNAJC25, DNAJC25-GNG10, DPCD, DPP8, DPP9, DPY19L4, DPYSL2, DRG2, DST, DTWD1, DUS1L, DYNC2I2, DYNLT1, DYRK1B,
EDC4, EFCAB14, EFNB3, EGLN2, EIF1, EIF1AD, EIF2S3, EIF4A3, EME1, EML2, ENDOV, ENO3, ENPP3, ENSG00000164053, ENSG00000170919, ENSG00000176124, ENSG00000184220, ENSG00000188002, ENSG00000198106, ENSG00000204055, ENSG00000215154, ENSG00000215447, ENSG00000224043, ENSG00000224505, ENSG00000224614,
ENSG00000225760, ENSG00000228327, ENSG00000229291, ENSG00000229582, ENSG00000230021, ENSG00000231441, ENSG00000233806, ENSG00000233937, ENSG00000235790, ENSG00000236617, ENSG00000244036, ENSG00000248925, ENSG00000250299, ENSG00000252139, ENSG00000253603, ENSG00000253669, ENSG00000253695, ENSG00000254678, ENSG00000254732, ENSG00000255568, ENSG00000256950, ENSG00000258101, ENSG00000258311, ENSG00000258457, ENSG00000258790,
ENSG00000258957, ENSG00000259132, ENSG00000259522, ENSG00000259943, ENSG00000260342, ENSG00000263963, ENSG00000264538, ENSG00000267001, ENSG00000267140, ENSG00000267278, ENSG00000267314, ENSG00000267322, ENSG00000267360, ENSG00000267740, ENSG00000270177, ENSG00000270761, ENSG00000271040, ENSG00000271343, ENSG00000271361, ENSG00000271741, ENSG00000272677, ENSG00000272772, ENSG00000273269, ENSG00000274430, ENSG00000275198,
ENSG00000275559, ENSG00000275645, ENSG00000276089, ENSG00000276784, ENSG00000279086, ENSG00000279259, ENSG00000279422, ENSG00000279901, ENSG00000280186, ENSG00000280247, ENSG00000282827, EPCIP-AS1, EPM2AIP1, ERBB3, ERCC5, ERLIN2, ERP44, ETS2, ETV2, ETV4, EXD2, EXD3, EXOC2, EXOSC10, EXOSC3,
FAAH, FAAP20, FAM168A, FAM21EP, FAM227B, FAM241B, FAR1, FASTKD4, FBH1, FBXL5, FBXO5, FBXW7, FBXW8, FEM1B, FGD6, FNTA, FRA10AC1, FXYD5, FZR1, GABARAP, GABARAPL1, GABBR1, GABPB2, GANC, GARRE1,
GAS5, GATA6, GATA6-AS1, GATAD2B, GBA1, GEMIN5, GEMIN8, GFI1B, GFM2, GGNBP2, GINS1, GINS3, GLI3, GLT8D2, GLUD1P3, GNAI3, GNAL, GNB2, GNE, GNG12-AS1, GOLGA3, GOLM2, GOLT1B, GPRC5A, GPX1,
GRK6, GSE1, GSPT1, GSTCD, GSX1, GTF2H4, GTF3C5, GTPBP3, GUSB, H2AC25, HARBI1, HAUS2, HBS1L, HCFC2, HEATR5A, HEATR5A-DT, HEXIM2, HIRA, HM13, HMGB1, HNRNPD, HNRNPK, HNRNPL, HNRNPUL1, HOXB3,
HSPB6, HSPD1, HSPE1, HSPE1-MOB4, HUS1, HYAL3, ICE1, IFT38, IKZF5, IL12A, IL4I1, IMMT, INKA2, INO80B, INO80B-WBP1, INO80C, INTS12, INTS14, INVS, IPO4, IQCH, IQGAP3, IRF9, ITGA7, ITGB1BP1,
IZUMO4, JPX, KANSL3, KAT6B, KATNAL1, KBTBD4, KCNH2, KCNIP2, KCNJ4, KCTD10, KCTD5, KCTD7, KCTD9, KDM3A, KDM5A, KDM5C, KIAA1586, KIFBP, KLC1, KLHDC9, KLHL20, KMT2A, KMT2D, KNTC1, KPNB1,
KPNB1-DT, KRAS, KRT8, KRTCAP2, LAMP1, LAMTOR5, LAMTOR5-AS1, LARGE1, LGALS1, LINC00662, LINC01144, LINC01275, LINC01409, LINC01547, LINC01775, LINC01844, LINC02026, LINC02352, LINC02361, LINC02987, LMF1, LMF2, LMNB1, LMNB1-DT, LNP1,
LOC101927793, LOC101929566, LOC105371083, LOC112268173, LOC124901405, LOC127814295, LOH12CR2, LRFN4, LRP6, LRRC1, LRRC37A5P, LRRC57, LRRC59, LRRFIP2, LSG1, LSR, LTA4H, LTBP4, LYPD5, LZIC, MACIR, MAD2L2, MALAT1, MAN2C1, MAP2K2,
MAP3K21, MARCHF6, MARCHF6-DT, MARCHF8, MARK1, MARS1, MAZ, MBD2, MBD6, MC1R, MCAM, MCEE, MCF2L, MCM7, MECR, MED23, MET, METTL15, METTL2B, MIB1, MIB2, MICAL3, MICU1, MIPEP, MIR4453HG,
MIR4530, MIR5188, MIR548AW, MIR5695, MIR615, MIR6781, MLH1, MMUT, MNT, MOB3A, MPHOSPH10, MPLKIP, MRPL16, MRPL27, MRPL28, MRPL39, MRPL40, MRPL41, MRPL44, MRPL48, MRPS31, MRPS31P5, MTA2, MTCO3P12, MTF1,
MTF2, MTHFD1, MTHFD1L, MTMR9, MTND5P11, MYL6, MYL6B-AS1, MYORG, MZT2A, MZT2B, NAA80, NAGK, NAT9, NBPF19, NCAM1, NCAM1-AS2, NCAPH2, NCOA3, NDUFA11, NDUFAF6, NDUFB7, NDUFS3, NDUFS7, NDUFV2-AS1, NEBL,
NEIL1, NEURL2, NFATC4, NFE2L1, NFE2L1-DT, NFKBIL1, NHP2, NKAPD1, NME1, NME1-NME2, NMNAT1, NOL9, NOP16, NOXA1, NPHS1, NR2F1, NR2F6, NRAS, NSA2, NSL1, NUF2, NUP155, NUP62, OGG1, OSER1,
OSER1-DT, OTUD7B, PAFAH1B2, PAFAH2, PAK1IP1, PANX1, PARP4, PAXBP1, PBX3, PCGF3-AS1, PCID2, PCLAF, PCSK1N, PDAP1, PDCD6, PDCD6IP, PDE6D, PDXK, PEF1, PEMT, PEPD, PEX3, PFKL, PFN1, PHF12,
PHF20, PHF5A, PI4KA, PICALM, PIDD1, PIF1, PIH1D2, PIK3R1, PIM1, PINX1, PIPOX, PISD, PIWIL4, PKMYT1, PKP2, PLD6, PLEKHG4B, PLEKHM1, PLIN3, PMP22, PNMA2, PNPLA7, POFUT2, POLDIP3, POLK,
POLR3B, POLR3H, POMT1, PPCDC, PPID, PPP1R12A, PPP1R14C, PPP1R18, PPP1R35, PPP1R3E, PPP2CA, PPP2CB, PPP2R1A, PPP2R2A, PPP2R3C, PPP2R5B, PPP3CB-AS1, PPT1, PRDX1, PRELID2, PRKAA1, PRKAB2, PRORP, PROSER3, PRPH,
PRPSAP1, PSD2-AS1, PSIP1, PSMD9, PSMF1, PTCD1, PTGES3, PTMS, PTP4A2, PTPN18, PTPN21, PTRHD1, PUF60, PWP1, RAB11A, RABAC1, RABGEF1, RAC1, RACGAP1, RAD17, RAD51, RAD51-AS1, RAD52, RANBP1, RBAKDN,
RBFOX2, RBM28, RBM3, RBPJ, RBSN, RCOR1, RDX, RECQL, RETREG2, REXO4, RFX2, RGS5, RHOA, RHOC, RIF1, RITA1, RMI1, RMI2, RNF213-AS1, RNF32, RNF32-DT, RNF38, RNF43, RNU12, RNU7-27P,
RP2, RPL22, RPL27, RPL29, RPL37, RPL37A, RPL37A-DT, RPL38, RPL41, RPLP2, RPS14, RPS20, RPS26, RPS7, RPS8, RRAGC, RRAGC-DT, RRP15, RSRC2, RSRP1, RTN4, RUVBL1, S100A2, S100A4, SACK1E,
SAE1, SAMD4B, SCAF1, SCAP, SCAPER, SCARNA17, SCFD1, SDE2, SDHAF3, SEC13, SEC31A, SELENOH, SELENOW, SEMA6A, SENP6, SERTAD3, SERTAD3-AS1, SETD4, SETD5, SF3A3, SFSWAP, SGMS1, SH2B3, SH2D3A, SIN3B,
SLBP, SLC15A4, SLC24A1, SLC25A45, SLC25A53, SLC25A6, SLC27A4, SLC33A1, SLC36A1, SLC38A12, SLC39A3, SLC41A2, SLX9, SMAD2, SMARCD2, SMG1P3, SMG7, SMG7-AS1, SMG8, SMIM14, SMIM14-DT, SMPD4, SNAP29, SND1, SNHG11,
SNHG12, SNHG17, SNHG7, SNIP1, SNORA16A, SNORD54, SNORD55, SNRPE, SOCS1, SOD2, SOS1, SOX8, SPACA9, SPATA33, SPRED2, SPRY4, SPTAN1, SRCIN1, SRSF1, SSBP1, ST13, STARD3NL, STARD4, STAT3, STAT6,
STMN3, STX11, STX16, STX16-NPEPL1, STX18, STX18-AS1, SUGCT, SVIL, SVIL-AS1, SYCE2, SYK, SYNC, SYNPO2, SYT7, TACO1, TAF3, TAF9, TAGLN2, TAMM41, TAS1R1, TATDN3, TBC1D13, TBC1D15, TBC1D19, TCF3,
TCTA, TEFM, THUMPD3-AS1, TIMM29, TJP3, TLCD3B, TLE2, TM2D1, TMBIM6, TMED1, TMEM102, TMEM181, TMEM200B, TMEM222, TMEM242, TMEM41A, TMEM87A, TMSB10, TNFAIP8, TNNT1, TOB1, TOB1-AS1, TOB2, TOP3B, TOP6BL,
TPK1, TPT1, TRABD, TRAF4, TRDMT1, TRIB1, TRIM37, TRIM46, TRIP4, TRMT2A, TSC1, TSC22D4, TTC1, TTC33, TTC4, TUBA1A, TUBA1C, TUBB2A, TYMS, UBA52, UBB, UBC, UBE2A, UBE2H, UBE2L3,
UBE2S, UBE2Z, UBE3B, UBTD2, UCKL1, ULBP1, UNC13B, UQCC6, URM1, USE1, USP30, USP31, USP32, USP45, USPL1, UTP3, VARS1, VARS2, VDAC3, VEZT, VGLL4, VIM, VIM-AS1, VMAC, VPS25,
VPS51, VPS72, VSIG10, VTN, WASF2, WASHC2A, WDR11, WDR11-DT, WDR13, WDR24, WDR31, WDR36, WDR43, WDR76, WEE1, WEE2-AS1, WIZ, WNT10B, WTAP, XKR6, XPNPEP3, YIF1B, YIPF2, YJU2, YKT6,
YWHAB, Z93241.1, ZBED11, ZBTB37, ZBTB40, ZBTB45, ZC3H4, ZCCHC2, ZCCHC24, ZER1, ZFP28, ZFP28-DT, ZFP30, ZFP36, ZFYVE1, ZKSCAN2, ZMIZ1-AS1, ZMPSTE24, ZMYM1, ZMYM6, ZNF133, ZNF165, ZNF181, ZNF205, ZNF213-AS1,
ZNF217, ZNF233, ZNF335, ZNF354A, ZNF391, ZNF503, ZNF503-AS2, ZNF561, ZNF561-AS1, ZNF569, ZNF570, ZNF581, ZNF585B, ZNF609, ZNF621, ZNF629, ZNF76, ZNF793, ZNF793-AS1, ZNF839, ZNF892

Factor: KLF7 (KLF transcription factor 7)
